Relations of Homo sapiens EIF4E3 in curated interaction databases, through Pathway Commons

EIF4E3 interacts with AANAT (IntAct/BioGRID) [PMID 32296183]; BMP2K (IntAct) [PMID 35452674]; CFTR (IntAct) [PMID 35156780]; DCC (IntAct/BioGRID) [PMID 20434207]; EIF4A1 (IntAct/BioGRID) [PMID 28514442, 33961781]; ELAVL1 (BioGRID) [PMID 19322201]; TBC1D4 (IntAct/BioGRID) [PMID 26186194, 28514442, 33961781]; THEMIS2 (IntAct/BioGRID) [PMID 26186194, 28514442, 33961781].